# Buschke-Ollendorff syndrome

Organism: Drosophila melanogaster
Source: Alliance of Genome Resources disease annotations
Evidence codes: IEA electronic annotation

A syndrome characterized by multiple subcutaneous nevi or nodules and osteopoikilosis that has material basis in heterozygous mutation in the LEMD3 gene on chromosome 12q14.3.

Associated genes (1):
- MAN1 (MAN1): implicated via orthology, IEA based on LEMD3 (Hsa)

Identifier: DOID:0111536
Synonyms: BOS; dermatofibrosis lenticularis disseminata; dermatofibrosis lenticularis disseminata with osteopoikilosis; dermatoosteopoikilosis; disseminated dermatofibrosis with osteopoikilosis; LEMD3-RELATED CONDITION
Parent terms: is a autosomal dominant disease; is a syndrome; is a Isolated Osteopoikilosis
